Organism: Homo sapiens
Source: Harmonizome dataset DisGeNET Gene-Disease Associations
Set type: disease
Association: gene-disease associations curated from genetic association studies
Measurement: genetic association by data aggregation from genome-wide association and other genetic association studies

Genes (8):
- BMPR2 (bone morphogenetic protein receptor type 2)
- CCN2 (cellular communication network factor 2)
- ELN (elastin)
- HLA-A (major histocompatibility complex, class I, A)
- IL1A (interleukin 1 alpha)
- IL1B (interleukin 1 beta)
- IL6 (interleukin 6)
- VEGFA (vascular endothelial growth factor A)

Gene set: Banti'S Syndrome
Link: https://www.disgenet.org/browser/0/1/0/C0154307
